Myeloid cell, Lung, Lung Adenocarcinoma
Homo sapiens, CellMarker 2.0

Cell Ontology: CL:0000763
Papers: Landscape and dynamics of single tumor and immune cells in early and advanced-stage lung adenocarcinoma. Clinical and translational medicine 2021 (PMID 33783985)
Tissue: Lung
Condition: Lung Adenocarcinoma

Marker genes (2):
- CD68 (CD68 molecule): review (PMID 33783985)
- LYZ (lysozyme): review (PMID 33783985)
